Gene set: PMC5109294-celldisc201641-s3.xls-NANOGP8 DEGs-Unnamed 9 NANOGP8
Species: Homo sapiens
Database: Enrichr library Rummagene transcription factors
Study: PMC5109294
Set type: gene sets mined from supplementary tables of open-access papers
Resource: https://rummagene.com/

Genes (206):
ABI3BP, AHNAK, AMELX, AMELY, ANGPTL4, ANKRD29, ANKRD37, ANO5, ARHGAP20, ARL13A, ASAH2, ASTN2, BHLHE40, BMP6, C1QTNF7, CA9, CACNA1I, CAMK2N1, CARTPT, CCDC141, CCDC80, CCDC83, CDH26, CDHR3, CHPT1,
CHRNA2, CHST2, CNGB3, CPEB3, CST7, CTRL, CYRIA, DAB1, DAPK1, DGKH, DPP4, DSC1, DSEL, EFHC2, EPHA6, FAM110B, FAM131C, FAM20A, FAM3B, FAXDC2, FBXO48, FHL1, FIGN, FIGNL2, FNDC1,
FOS, FOSL2, FOXF2, FRY, FYN, GBP1, GBP2, GBP3, GCNT1, GCNT3, GCNT7, GLT1D1, GNAI1, GNB3, GPR158, GPR3, GREB1, GXYLT2, HERC3, HHEX, HLX, HMGCS2, HMX1, HOXC9, HPCAL4,
HS3ST1, IGF1, IGF2R, IGSF11, INPP4B, JAG1, KCNN2, KIAA0825, KLK1, LAMA3, LAMP3, LMO3, LRATD1, LRRC31, MAP2, MAPK10, MEI1, MET, MYBPC1, MYH15, MYLK, MYO1B, NANOG, NANOGP1, NANOGP8,
NAP1L5, NEDD9, NEFH, NEFL, NKX3-1, NPC1, NPPC, NR2F1, NR3C1, NTNG1, NUTM2A, NUTM2B, NUTM2D, NUTM2E, NUTM2F, NUTM2G, OR2D2, OR8D1, PALMD, PCDH19, PDGFC, PEAK1, PILRB, PLCH1, PLD1,
PLEKHH1, PLN, PMEPA1, PPM1L, PROCR, PTAFR, RANBP3L, RASD1, RASSF3, RDH11, RDX, RGS22, RGS5, RND3, S1PR3, SCNN1G, SCUBE2, SDK2, SEMA6D, SFRP1, SH2B2, SH3BGRL, SLC22A3, SLC2A10, SLC30A4,
SLC38A4, SLC45A3, SLC4A4, SLC4A8, SLC6A12, SLC6A6, SPIC, SPNS2, SPON2, STON1, STON1-GTF2A1L, STPG3, STX19, SV2C, SYTL2, TAOK3, TAS2R19, TAS2R20, TAS2R30, TAS2R31, TAS2R33, TAS2R36, TAS2R43, TAS2R45, TAS2R46,
TAS2R50, TBPL1, TECPR1, THAP2, THRB, TLR2, TM4SF1, TMC5, TMEM121B, TMEM150C, TMPRSS2, TMTC1, TMTC2, TNIK, TOX3, UGT2B10, UGT2B11, UGT2B15, UGT2B17, UGT2B28, UGT2B4, UGT2B7, UTRN, UTS2, ZNF319,
ZNF486, ZNF506, ZNF679, ZNF697, ZNF722, ZNF735
